sporotrichosis
Rattus norvegicus, Rat Genome Database disease ontology annotations

A primary systemic mycosis that results in a systemic fungal infection, has material basis in Sporothrix schenckii in animals and humans and results in formation of red papule at the site of inoculation.

Identifier: DOID:14484
Synonyms: sporotrichoses
Parent terms: is a primary systemic mycosis; is a dermatomycosis
Evidence codes: IEP expression pattern; ISO sequence orthology

Genes annotated directly (2):
- Tlr4 (toll-like receptor 4): ISO PMID:19740386
- Ada (adenosine deaminase): IEP PMID:22169893
